GGTLC1 (Homo sapiens): relations recorded in curated interaction databases

GGTLC1 interacts with GSTA1 (IntAct/BioGRID) [PMID 28514442, 33961781]; MYOC (HPRD) [PMID 16289162]; RICTOR (BioGRID) [PMID 33961781]; VPS41 (BioGRID) [PMID 33961781].